# Smooth muscle cell, Skin, Cutaneous perivascular epithelioid cell tumor

Organism: Homo sapiens
Source: CellMarker 2.0
Tissue: Skin
Condition: Cutaneous perivascular epithelioid cell tumor

Marker genes (3):
- calponin: review (PMID 31685962)
- desmin: review (PMID 31685962)
- SMN1 (survival of motor neuron 1, telomeric): reported as SMA; review (PMID 31685962)

Cell Ontology: CL:0000192
Papers: Cutaneous soft tissue tumors: diagnostically disorienting epithelioid tumors that are not epithelial, and other perplexing mesenchymal lesions. Modern pathology : an official journal of the United States and Canadian Academy 2019 (PMID 31685962)
